Organism: Xenopus tropicalis
Source: Alliance of Genome Resources disease annotations
Evidence codes: IEA electronic annotation

Associated genes (1):
- ada2 (adenosine deaminase 2): implicated via orthology, IEA based on ADA2 (Hsa)

Disease: Sneddon syndrome
An artery disease that is characterized by onset of livedo reticularis in the second decade and onset of cerebrovascular disease in early adulthood and that has material basis in compound heterozygous mutation in the CECR1 gene (ADA2) on chromosome 22q11.
Identifier: DOID:13096
Synonyms: Ehrmann-Sneddon syndrome; idiopathic livedo reticularis with systemic involvement; livedo racemosa-cerebrovascular accident syndrome; livedo reticularis and cerebrovascular accidents; livedo reticularis, systemic involvement; SNDNS
Parent terms: is a artery disease; is a syndrome; is a cerebrovascular disease; is a vascular skin disease
